Relations of Homo sapiens SH3TC1 in curated interaction databases, through Pathway Commons

SH3TC1 interacts with ATF6 (IntAct/BioGRID) [PMID 25609649]; HNRNPH1 (BioGRID) [PMID 26760575]; HNRNPL (BioGRID) [PMID 28611215]; ILDR2 (BioGRID) [PMID 27353377]; SMARCA2 (BioGRID) [PMID 31753913]; TOP3B (BioGRID) [PMID 35748872].